sperm axoneme assembly
Xenopus laevis, Gene Ontology annotations

The assembly and organization of the sperm flagellar axoneme, the bundle of microtubules and associated proteins that forms the core of the eukaryotic sperm flagellum, and is responsible for movement.

Identifier: GO:0007288
Parent terms: is a developmental process involved in reproduction; is a axoneme assembly; part of sperm flagellum assembly
Aspect: biological process
Evidence codes: IEA electronic annotation

Genes annotated directly (2):
- cfap44.L (cilia and flagella associated protein 44 L homeolog): acts upstream of or within, IEA
- dnah12.L (dynein, axonemal, heavy chain 12 L homeolog): acts upstream of or within, IEA
